Relations of Homo sapiens TOP1 in curated interaction databases, through Pathway Commons

TOP1 interacts with ABL1 (IntAct) [PMID 15448168]; ACE2 (BioGRID) [PMID 36057605]; ACIN1 (BioGRID) [PMID 35271311]; ACTL6A (BioGRID) [PMID 35271311]; ADAMTS16 (IntAct/BioGRID) [PMID 30021884]; ADAR (BioGRID) [PMID 35271311]; ADNP (BioGRID) [PMID 35271311]; AGR2 (BioGRID) [PMID 30575818]; AKAP8 (BioGRID) [PMID 35271311]; ALDH1B1 (IntAct/BioGRID) [PMID 30021884]; ALDH2 (IntAct/BioGRID) [PMID 30021884]; ALYREF (BioGRID) [PMID 35271311]; ANLN (BioGRID) [PMID 31586073]; APAF1 (BioGRID) [PMID 12549820]; APLF (IntAct/BioGRID) [PMID 17396150, 26186194]; APP (BioGRID) [PMID 21832049]; AR (HPRD) [PMID 15640154]; ARAF (BioGRID) [PMID 29777862]; ARHGAP24 (BioGRID) [PMID 36168627]; ARID1A (BioGRID) [PMID 35271311]; ARID4B (BioGRID) [PMID 35271311]; ARL6IP4 (BioGRID) [PMID 35271311]; ASXL3 (IntAct/BioGRID) [PMID 30021884]; ATG16L1 (BioGRID) [PMID 30196744]; ATM (BioGRID) [PMID 12549820].
TOP1 interacts with ATXN2L (BioGRID) [PMID 24981860]; BANF1 (BioGRID) [PMID 35271311]; BAP1 (BioGRID) [PMID 35446349]; BARD1 (BioGRID) [PMID 12549820]; BAZ1B (BioGRID) [PMID 35271311]; BCAS2 (BioGRID) [PMID 35271311]; BCLAF1 (BioGRID) [PMID 35271311]; BIN3 (BioGRID) [PMID 35271311]; BMI1 (IntAct) [PMID 34316702]; BMP4 (BioGRID) [PMID 27684187]; BRCA1 (BioGRID) [PMID 28415827]; BRD2 (BioGRID) [PMID 30554943, 31753913]; BRD3 (BioGRID) [PMID 30554943]; BRD4 (BioGRID) [PMID 30554943, 31239290, 32416067]; BRD7 (BioGRID) [PMID 30940648, 35271311]; BRPF1 (BioGRID) [PMID 35271311]; BTBD1 (BioGRID/HPRD) [PMID 11818025, 21092135]; BTBD2 (BioGRID/HPRD) [PMID 11818025, 21092135]; BTF3 (BioGRID) [PMID 33644029]; BUB3 (BioGRID) [PMID 12549820]; BUD13 (BioGRID) [PMID 35271311]; BUD31 (BioGRID) [PMID 35271311]; C1orf35 (BioGRID) [PMID 24981860]; CAND1 (IntAct/BioGRID) [PMID 21145461]; CASP3 (HPRD) [PMID 9933635].
TOP1 interacts with CASP6 (HPRD) [PMID 9933635]; CBX1 (HPRD) [PMID 17158748]; CBX2 (BioGRID) [PMID 35271311]; CBX3 (BioGRID) [PMID 34079125]; CBX4 (BioGRID) [PMID 24981860]; CBX5 (HPRD) [PMID 17158748]; CBX8 (BioGRID) [PMID 35271311]; CCAR1 (BioGRID) [PMID 35271311]; CCAT1 (BioGRID) [PMID 34431227]; CCDC12 (BioGRID) [PMID 35271311]; CCNA2 (BioGRID) [PMID 35831314]; CCNB1 (BioGRID) [PMID 35831314]; CCNF (BioGRID) [PMID 36114006]; CCNT1 (IntAct/BioGRID) [PMID 24981860]; CD274 (BioGRID) [PMID 32941674]; CDC16 (BioGRID) [PMID 35271311]; CDC26 (BioGRID) [PMID 35271311]; CDC40 (BioGRID) [PMID 35271311]; CDC5L (BioGRID) [PMID 20467437, 35271311]; CDC73 (BioGRID) [PMID 35271311]; CDK1 (BioGRID) [PMID 35831314]; CDK14 (IntAct/BioGRID) [PMID 23602568]; CDK2 (BioGRID) [PMID 21319273, 35831314]; CDK4 (HPRD) [PMID 11254741]; CDK5 (HPRD) [PMID 11254741].
TOP1 interacts with CDK8 (BioGRID) [PMID 12549820]; CDK9 (BioGRID) [PMID 24981860]; CDKN1A (HPRD) [PMID 11254741]; CDKN2A (BioGRID) [PMID 12673200, 15361825, 18004878]; CDT1 (BioGRID) [PMID 18162579]; CENPA (BioGRID) [PMID 34079125]; CEP63 (IntAct) [PMID 35709258]; CFDP1 (BioGRID) [PMID 35271311]; CFTR (IntAct) [PMID 31324722]; CHAMP1 (BioGRID) [PMID 35271311]; CHD3 (BioGRID) [PMID 28977666]; CHD4 (BioGRID) [PMID 28977666, 32744500, 35271311]; CHMP4B (BioGRID) [PMID 31586073]; CHMP4C (BioGRID) [PMID 31586073]; CHRAC1 (BioGRID) [PMID 35271311]; CHTOP (BioGRID) [PMID 35271311]; CIDEC (IntAct/BioGRID) [PMID 28514442]; CIT (BioGRID) [PMID 31586073]; CKAP5 (BioGRID) [PMID 12549820]; CMTR1 (BioGRID) [PMID 30320910]; COIL (BioGRID) [PMID 34079125]; COPS5 (IntAct/BioGRID) [PMID 21145461]; COX15 (IntAct/BioGRID) [PMID 29128334]; CPSF1 (BioGRID) [PMID 35271311]; CPSF2 (BioGRID) [PMID 35271311].
TOP1 interacts with CPSF6 (BioGRID) [PMID 24981860]; CPSF7 (BioGRID) [PMID 24981860, 35271311]; CRNKL1 (BioGRID) [PMID 35271311]; CSNK2A1 (BioGRID/HPRD) [PMID 2998765]; CSNK2A2 (BioGRID) [PMID 2998765]; CSTF1 (BioGRID) [PMID 35271311]; CSTF2 (BioGRID) [PMID 35271311]; CSTF3 (BioGRID) [PMID 35271311]; CTBP1 (IntAct) [PMID 31041561]; CTNNB1 (BioGRID) [PMID 35831314]; CTNNBL1 (BioGRID) [PMID 35271311]; CTR9 (BioGRID) [PMID 35271311]; CTTN (BioGRID) [PMID 24981860]; CUL1 (IntAct/BioGRID) [PMID 21145461]; CUL3 (IntAct/BioGRID) [PMID 21145461]; CUL7 (BioGRID) [PMID 24711643]; CWC15 (BioGRID) [PMID 35271311]; DCAF13 (BioGRID) [PMID 24981860]; DCPS (BioGRID) [PMID 29478914]; DDB2 (BioGRID) [PMID 12549820]; DDRGK1 (BioGRID) [PMID 32807901]; DDX17 (IntAct/BioGRID/HPRD) [PMID 15848144, 35271311]; DDX21 (IntAct/BioGRID/HPRD) [PMID 15848144, 17158748, 35271311]; DDX23 (IntAct/BioGRID/HPRD) [PMID 15848144, 34079125, 35271311]; DDX24 (BioGRID) [PMID 35864588].
TOP1 interacts with DDX39A (BioGRID) [PMID 35271311]; DDX39B (BioGRID) [PMID 35271311]; DDX42 (BioGRID) [PMID 24981860, 35271311]; DDX5 (IntAct/BioGRID/HPRD) [PMID 15848144, 35271311]; DDX56 (BioGRID) [PMID 24981860]; DEK (HPRD) [PMID 17158748]; DHX16 (BioGRID) [PMID 35271311]; DHX8 (BioGRID) [PMID 35271311]; DHX9 (IntAct/BioGRID/HPRD) [PMID 11254741, 15848144, 35271311]; DIDO1 (BioGRID) [PMID 35271311]; DISC1 (IntAct/BioGRID) [PMID 29961565]; DLST (IntAct/BioGRID) [PMID 29128334]; DPF2 (BioGRID) [PMID 35271311]; DPY30 (BioGRID) [PMID 35271311]; DUS4L (IntAct/BioGRID) [PMID 28514442]; EAF1 (IntAct/BioGRID) [PMID 26186194, 28514442, 33961781]; ECT2 (BioGRID) [PMID 31586073]; EED (BioGRID) [PMID 24457600]; EFTUD2 (IntAct/BioGRID/HPRD) [PMID 15848144, 28515276, 35271311]; EGFR (IntAct/BioGRID) [PMID 24780295]; EHMT2 (DIP) [PMID 27339988]; EIF2AK2 (IntAct/BioGRID) [PMID 21903422]; EIF3A (BioGRID) [PMID 35271311]; EIF3H (BioGRID) [PMID 35271311]; EIF3J (BioGRID) [PMID 35271311].
TOP1 interacts with EIF3K (BioGRID) [PMID 35271311]; EIF4A2 (BioGRID) [PMID 35831314]; EIF4A3 (BioGRID) [PMID 35271311]; EIF5A (BioGRID) [PMID 24981860]; ELAVL1 (IntAct/DIP/BioGRID/HPRD) [PMID 15848144, 27339988, 35271311]; ELK3 (BioGRID) [PMID 12549820]; EP400 (BioGRID) [PMID 35271311]; ERCC6 (BioGRID) [PMID 26030138]; ERCC8 (BioGRID) [PMID 12549820]; ERG (BioGRID) [PMID 24591637]; ERH (BioGRID) [PMID 35271311]; ESAM (IntAct/BioGRID) [PMID 28514442]; ESR1 (IntAct/BioGRID) [PMID 21182205, 33731348]; EXO1 (BioGRID) [PMID 35271311]; EZH2 (BioGRID) [PMID 36517590]; FAM76B (BioGRID) [PMID 24981860]; FANCD2 (BioGRID) [PMID 31180492]; FBL (IntAct/BioGRID/HPRD) [PMID 15848144, 34079125]; FBP1 (BioGRID) [PMID 32041737]; FBXW7 (BioGRID) [PMID 29346117, 33658012]; FEN1 (BioGRID) [PMID 35271311]; FGFBP1 (BioGRID) [PMID 33961781]; FHIP1A (IntAct) [PMID 34882091]; FIP1L1 (BioGRID) [PMID 24981860]; FOLR1 (BioGRID) [PMID 34185411].
TOP1 interacts with FOXO1 (BioGRID) [PMID 36964488]; FSHR (BioGRID/HPRD) [PMID 15196694]; FZR1 (BioGRID) [PMID 33306668]; GABARAP (IntAct) [PMID 20562859]; GABARAPL1 (IntAct) [PMID 20562859]; GABARAPL2 (IntAct) [PMID 20562859]; GATA4 (BioGRID) [PMID 35182466]; GATAD2B (BioGRID) [PMID 35271311]; GEMIN4 (BioGRID) [PMID 12549820]; GEMIN5 (BioGRID) [PMID 35271311]; GLDC (BioGRID) [PMID 34244482]; GRB10 (IntAct/BioGRID) [PMID 31980649]; GRB7 (BioGRID) [PMID 34718347]; GRSF1 (BioGRID) [PMID 32877691]; GRWD1 (BioGRID) [PMID 12549820, 29991511]; GTF2E2 (IntAct/BioGRID) [PMID 28514442]; GTF3C1 (BioGRID) [PMID 9660958, 35831314]; GTF3C2 (BioGRID) [PMID 35831314]; GTF3C3 (BioGRID) [PMID 35831314]; GTF3C4 (BioGRID) [PMID 35831314]; GTF3C5 (BioGRID) [PMID 35831314]; H1-1 (HPRD) [PMID 17158748]; H1-10 (IntAct/BioGRID/HPRD) [PMID 15848144]; H1-2 (IntAct/BioGRID/HPRD) [PMID 15848144, 17158748]; H2AC11 (IntAct) [PMID 24463511].
TOP1 interacts with H2AC13 (IntAct) [PMID 24463511]; H2AC14 (BioGRID) [PMID 35271311]; H2AC15 (IntAct) [PMID 24463511]; H2AC16 (IntAct) [PMID 24463511]; H2AC17 (IntAct) [PMID 24463511]; H2AC21 (BioGRID) [PMID 35271311]; H2AX (HPRD) [PMID 17158748]; H2AZ1 (BioGRID) [PMID 35271311]; H2BC10 (BioGRID/HPRD) [PMID 17158748, 34079125]; H2BC21 (IntAct/BioGRID) [PMID 30021884]; H2BC4 (BioGRID/HPRD) [PMID 17158748, 34079125]; H2BC6 (BioGRID/HPRD) [PMID 17158748, 34079125]; H2BC7 (BioGRID/HPRD) [PMID 17158748, 34079125]; H2BC8 (BioGRID/HPRD) [PMID 17158748, 34079125]; H3-3A (BioGRID/HPRD) [PMID 17158748, 20504901, 36089195]; H3-3B (BioGRID/HPRD) [PMID 17158748, 20504901, 36089195]; H3C1 (IntAct/BioGRID) [PMID 20504901, 29568061, 34079125, 36089195]; H3C10 (IntAct/BioGRID) [PMID 20504901, 29568061, 34079125, 36089195]; H3C11 (IntAct/BioGRID) [PMID 20504901, 29568061, 34079125, 36089195]; H3C12 (IntAct/BioGRID) [PMID 20504901, 29568061, 34079125, 36089195]; H3C2 (IntAct/BioGRID) [PMID 20504901, 29568061, 34079125, 36089195]; H3C3 (IntAct/BioGRID) [PMID 20504901, 29568061, 34079125, 36089195]; H3C4 (IntAct/BioGRID) [PMID 20504901, 29568061, 34079125, 36089195]; H3C6 (IntAct/BioGRID) [PMID 20504901, 29568061, 34079125, 36089195]; H3C7 (IntAct/BioGRID) [PMID 20504901, 29568061, 34079125, 36089195].
TOP1 interacts with H3C8 (IntAct/BioGRID) [PMID 20504901, 29568061, 34079125, 36089195]; H4C1 (BioGRID) [PMID 30804502]; H4C11 (BioGRID) [PMID 30804502]; H4C12 (BioGRID) [PMID 30804502]; H4C13 (BioGRID) [PMID 30804502]; H4C14 (BioGRID) [PMID 30804502]; H4C15 (BioGRID) [PMID 30804502]; H4C16 (BioGRID) [PMID 30804502]; H4C2 (BioGRID) [PMID 30804502]; H4C3 (BioGRID) [PMID 30804502]; H4C4 (BioGRID) [PMID 30804502]; H4C5 (BioGRID) [PMID 30804502]; H4C6 (BioGRID) [PMID 30804502]; H4C8 (BioGRID) [PMID 30804502]; H4C9 (BioGRID) [PMID 30804502]; HCFC1 (BioGRID) [PMID 35271311]; HDAC1 (HPRD) [PMID 17158748]; HDAC5 (BioGRID) [PMID 21081666]; HDAC6 (BioGRID) [PMID 35676659]; HDAC9 (IntAct/BioGRID) [PMID 23752268]; HDGF (IntAct/BioGRID) [PMID 21907836]; HDLBP (BioGRID) [PMID 36244648]; HERC2 (BioGRID) [PMID 29511261]; HEXIM1 (IntAct/BioGRID) [PMID 24981860, 29845934]; HMG20A (BioGRID) [PMID 35271311].
TOP1 interacts with HMGA2 (BioGRID) [PMID 35831314]; HMGB3 (BioGRID) [PMID 35831314]; HNRNPA0 (BioGRID) [PMID 35271311]; HNRNPA1 (IntAct/BioGRID/HPRD) [PMID 15848144, 35271311]; HNRNPA2B1 (IntAct/BioGRID/HPRD) [PMID 15848144, 35271311]; HNRNPA3 (IntAct/BioGRID/HPRD) [PMID 15848144, 35271311]; HNRNPAB (BioGRID) [PMID 35271311]; HNRNPC (IntAct/BioGRID/HPRD) [PMID 15848144, 22939629, 35271311]; HNRNPD (BioGRID) [PMID 35271311]; HNRNPDL (BioGRID) [PMID 35271311]; HNRNPK (IntAct/BioGRID/HPRD) [PMID 15848144, 35271311]; HNRNPL (IntAct/BioGRID/HPRD) [PMID 15848144, 35271311]; HNRNPM (BioGRID) [PMID 22939629, 35271311]; HNRNPR (IntAct/BioGRID/HPRD) [PMID 15848144, 35271311]; HNRNPU (IntAct/BioGRID/HPRD) [PMID 15848144, 35271311]; HNRNPUL2 (BioGRID) [PMID 35271311]; HP1BP3 (BioGRID) [PMID 35271311]; HSF1 (BioGRID) [PMID 36339263]; HSPA5 (HPRD) [PMID 19632185]; HSPA6 (HPRD) [PMID 17158748]; IFI16 (BioGRID) [PMID 31665637]; IFI44L (HPRD) [PMID 15848144]; IGF2BP1 (BioGRID) [PMID 35271311]; IK (BioGRID) [PMID 22939629, 35271311]; IKZF1 (BioGRID) [PMID 35583604].
TOP1 interacts with IKZF3 (BioGRID) [PMID 35583604]; IL7R (BioGRID) [PMID 23151878]; ILF2 (BioGRID) [PMID 35271311]; ILF3 (BioGRID) [PMID 35271311]; INIP (BioGRID) [PMID 35271311]; INS (BioGRID) [PMID 32457219]; INTS12 (BioGRID) [PMID 35271311]; INTS2 (BioGRID) [PMID 35271311]; INTS3 (BioGRID) [PMID 35271311]; INTS6 (BioGRID) [PMID 35271311]; INTS8 (BioGRID) [PMID 35271311]; INTS9 (BioGRID) [PMID 35271311]; IRF4 (BioGRID) [PMID 12549820]; IRF8 (BioGRID) [PMID 12549820]; IRF9 (BioGRID) [PMID 12549820]; ISY1 (BioGRID) [PMID 35271311]; ITGA4 (BioGRID) [PMID 22623428]; IWS1 (BioGRID) [PMID 35271311]; JAK1 (BioGRID) [PMID 12549820]; JMJD6 (BioGRID) [PMID 35271311]; JUN (IntAct/HPRD) [PMID 15923621, 25609649]; JUP (BioGRID) [PMID 35831314]; KCMF1 (BioGRID) [PMID 29511261]; KHDRBS1 (BioGRID) [PMID 35271311]; KIF14 (BioGRID) [PMID 31586073].
TOP1 interacts with KIF20A (BioGRID) [PMID 31586073]; KIF23 (BioGRID) [PMID 31586073]; KMT2A (BioGRID) [PMID 12549820, 35271311]; KMT5C (IntAct/BioGRID) [PMID 24981860]; LAMB3 (IntAct/BioGRID) [PMID 26496610]; LARP1 (BioGRID) [PMID 35271311]; LARP7 (BioGRID) [PMID 29845934]; LEO1 (BioGRID) [PMID 35271311]; LGALS9 (BioGRID) [PMID 31995728]; LHX2 (IntAct/BioGRID) [PMID 35140242]; LIG1 (BioGRID) [PMID 35831314]; LIG3 (BioGRID) [PMID 35271311]; LIG4 (BioGRID) [PMID 12549820]; LILRA3 (HPRD) [PMID 17158748]; LIN28A (IntAct) [PMID 34816099]; LMNA (BioGRID) [PMID 25948554]; LOXL2 (BioGRID) [PMID 31409639]; LRPAP1 (BioGRID) [PMID 24981860]; LSM2 (BioGRID) [PMID 35271311]; LSM4 (BioGRID) [PMID 12549820, 35271311]; LSM6 (BioGRID) [PMID 35271311]; MACROH2A1 (BioGRID/HPRD) [PMID 17158748, 35271311]; MACROH2A2 (BioGRID) [PMID 35271311]; MAFB (BioGRID) [PMID 31822558]; MAGEB2 (BioGRID) [PMID 33961781].
TOP1 interacts with MAGOH (BioGRID) [PMID 35271311]; MAGOHB (BioGRID) [PMID 35271311]; MAPT (IntAct) [PMID 35063084]; MATR3 (BioGRID) [PMID 35271311]; MAU2 (BioGRID) [PMID 35271311]; MAX (BioGRID) [PMID 35831314]; MCM2 (BioGRID) [PMID 35271311]; MCM3 (BioGRID) [PMID 35271311]; MCM4 (BioGRID) [PMID 35271311]; MCM5 (BioGRID) [PMID 25963833]; MCM6 (BioGRID) [PMID 35271311]; MCM7 (BioGRID) [PMID 35271311]; MDC1 (IntAct) [PMID 29656893]; MDM2 (BioGRID) [PMID 24147044, 24583282]; MECP2 (BioGRID) [PMID 24981860]; MEN1 (BioGRID) [PMID 35271311, 35850772]; MEPCE (BioGRID) [PMID 24981860, 29845934]; METTL17 (BioGRID) [PMID 24981860]; METTL3 (BioGRID) [PMID 35271311]; MFAP1 (BioGRID) [PMID 24981860, 35271311]; MGMT (BioGRID) [PMID 16226712]; MKI67 (IntAct/BioGRID/HPRD) [PMID 15848144]; MPHOSPH8 (BioGRID) [PMID 35271311]; MRPL58 (IntAct/BioGRID) [PMID 20186120]; MSH6 (BioGRID) [PMID 35271311].
TOP1 interacts with MTA1 (BioGRID) [PMID 35271311]; MTA2 (BioGRID) [PMID 35271311]; MTDH (BioGRID) [PMID 22199357]; MTNAP1 (BioGRID) [PMID 35271311]; MTREX (BioGRID) [PMID 35271311]; MYC (IntAct/BioGRID) [PMID 17314511, 20195357, 29467282, 30415952, 34591642, 35013218 and 1 more]; MYCN (BioGRID) [PMID 35013218]; MYLK2 (IntAct/BioGRID) [PMID 31980649]; NAA40 (BioGRID) [PMID 33916271]; NAT10 (IntAct/BioGRID) [PMID 15848144]; NAT8B (IntAct) [PMID 15848144]; NCBP1 (BioGRID) [PMID 35271311]; NCBP2 (BioGRID) [PMID 35271311]; NCL (BIND/IntAct/BioGRID/HPRD) [PMID 8567649, 9512561, 10967121, 15848144]; NCOA5 (BioGRID) [PMID 35271311]; NCOA6 (HPRD) [PMID 12519782]; NCSTN (BioGRID) [PMID 22939629]; NDC80 (IntAct/BioGRID) [PMID 24981860]; NDN (IntAct/BioGRID) [PMID 32529326]; NEK4 (IntAct/BioGRID) [PMID 25798074]; NF2 (BioGRID) [PMID 26549023]; NFYA (BioGRID) [PMID 35831314]; NFYB (BioGRID) [PMID 35831314]; NFYC (BioGRID) [PMID 35831314]; NIPBL (BioGRID) [PMID 35271311].
TOP1 interacts with NKX2-1 (BioGRID) [PMID 28192407]; NKX3-1 (IntAct/DIP/BioGRID) [PMID 17234752, 23557481, 27339988]; NLRP3 (IntAct/BioGRID) [PMID 26496610]; NOLC1 (HPRD) [PMID 15848144]; NONO (IntAct/BioGRID/HPRD) [PMID 15848144, 24981860, 35271311, 35831314]; NOP2 (IntAct/BioGRID/HPRD) [PMID 15848144, 26344197]; NOP56 (BioGRID) [PMID 12777385, 34079125]; NPM1 (IntAct/BioGRID/HPRD) [PMID 15848144, 35831314]; NR2C2 (BioGRID) [PMID 30463901]; NR3C1 (DIP/BioGRID) [PMID 27339988, 28611094]; NSD2 (BioGRID) [PMID 31248990]; NSRP1 (BioGRID) [PMID 24981860]; NTRK1 (BioGRID) [PMID 25921289]; NUDT21 (BioGRID) [PMID 24981860]; NUFIP2 (BioGRID) [PMID 24981860]; NUP43 (BioGRID) [PMID 37689310]; NUPR1 (BioGRID) [PMID 32780723]; OAS3 (IntAct/BioGRID) [PMID 21903422]; OBSL1 (BioGRID) [PMID 24711643]; P4HA1 (BioGRID) [PMID 35271311]; P4HB (BioGRID) [PMID 35271311]; PA2G4 (IntAct/BioGRID) [PMID 15064750]; PABPN1 (BioGRID) [PMID 35271311]; PAF1 (BioGRID) [PMID 35271311]; PAK4 (IntAct) [PMID 29100370].
TOP1 interacts with PARP1 (BIND/IntAct/BioGRID/HPRD) [PMID 12519782, 15247263, 15640154, 15848144, 17158748, 34079125 and 2 more]; PAWR (HPRD) [PMID 19632185]; PBRM1 (BioGRID) [PMID 35271311]; PCF11 (BioGRID) [PMID 35271311]; PCNA (BioGRID/HPRD) [PMID 11254741, 35271311, 35831314]; PDE10A (BioGRID) [PMID 12549820]; PDHA1 (IntAct/BioGRID) [PMID 29128334]; PES1 (BioGRID) [PMID 25825154]; PFN1 (BioGRID) [PMID 33596420]; PHB1 (BioGRID) [PMID 27025967]; PHF10 (BioGRID) [PMID 35271311]; PHF14 (BioGRID/HPRD) [PMID 17158748, 35271311]; PHF3 (BioGRID) [PMID 35271311]; PIAS1 (BioGRID/HPRD) [PMID 15848144, 34537242]; PIAS4 (BioGRID) [PMID 33188014]; PLEKHA4 (BioGRID) [PMID 31091453]; PLRG1 (BioGRID) [PMID 35271311]; PMS1 (BioGRID) [PMID 17148452]; PNN (BioGRID) [PMID 35271311]; POGZ (BioGRID) [PMID 35271311]; POLA1 (BioGRID) [PMID 35831314]; POLA2 (BioGRID) [PMID 35831314]; POLB (BioGRID) [PMID 35271311]; POLD1 (BioGRID) [PMID 35831314]; POLD2 (BioGRID) [PMID 35831314].
TOP1 interacts with POLD3 (BioGRID) [PMID 35831314]; POLE (BioGRID) [PMID 35831314]; POLE3 (BioGRID) [PMID 35831314]; POLR1G (BioGRID) [PMID 34079125]; POLR2A (BioGRID/HPRD) [PMID 15640154, 35271311]; POLR2B (DIP/BioGRID) [PMID 27339988, 35271311]; POLR2C (BioGRID) [PMID 35271311]; POLR2D (BioGRID) [PMID 35271311]; POLR2E (BioGRID) [PMID 35271311]; POLR2G (BioGRID) [PMID 35271311]; POLR2H (BioGRID) [PMID 35831314]; POLR2J (BioGRID) [PMID 35271311]; POLR2K (BioGRID) [PMID 35271311]; POP1 (BioGRID) [PMID 24981860]; POU5F1 (BioGRID) [PMID 26687479]; PPHLN1 (BioGRID) [PMID 35271311]; PPIE (BioGRID) [PMID 35271311]; PPIH (BioGRID) [PMID 35271311]; PPIL1 (BioGRID) [PMID 35271311]; PPIL4 (BioGRID) [PMID 24981860]; PPP1CA (BioGRID) [PMID 35271311]; PPP1CB (BioGRID) [PMID 35271311]; PPP1CC (BioGRID) [PMID 35271311]; PPP1R10 (BioGRID) [PMID 24981860, 35271311]; PPP1R8 (BioGRID) [PMID 35271311].
TOP1 interacts with PPP2R1A (IntAct) [PMID 9188637]; PPP2R1B (BioGRID) [PMID 35271311]; PPP2R2B (BioGRID) [PMID 12549820]; PPWD1 (BioGRID) [PMID 35271311]; PQBP1 (BioGRID) [PMID 35271311]; PRB1 (BioGRID) [PMID 12549820]; PRC1 (BioGRID) [PMID 31586073]; PRDM16 (BioGRID) [PMID 30462309]; PRICKLE3 (IntAct/BioGRID) [PMID 28514442]; PRIM1 (BioGRID) [PMID 35831314]; PRIM2 (BioGRID) [PMID 35831314]; PRKACB (BioGRID) [PMID 34244791]; PRKDC (IntAct/BioGRID/HPRD) [PMID 12519782, 15640154, 15848144, 28415827, 35271311, 35831314]; PRKN (BioGRID) [PMID 35256949, 35509820]; PRMT1 (BioGRID) [PMID 34728620]; PRMT5 (HPRD) [PMID 17158748]; PRP4K (BioGRID) [PMID 24981860, 35271311]; PRPF19 (BioGRID) [PMID 35271311]; PRPF3 (BioGRID) [PMID 35271311]; PRPF31 (BioGRID) [PMID 35271311]; PRPF4 (BioGRID) [PMID 35271311]; PRPF40A (BioGRID) [PMID 24981860, 35271311]; PRPF6 (BioGRID) [PMID 35271311]; PRPF8 (IntAct/BioGRID/HPRD) [PMID 15848144, 35271311]; PRPS2 (BioGRID) [PMID 35271311].
TOP1 interacts with PRPSAP2 (BioGRID) [PMID 35271311]; PSMB5 (BioGRID) [PMID 33188014]; PSMD14 (BioGRID) [PMID 33188014, 35271311]; PSPC1 (BioGRID) [PMID 24981860]; PWP1 (BioGRID) [PMID 26344197]; PYGM (BioGRID) [PMID 12549820]; RAD18 (BioGRID) [PMID 31076518]; RAF1 (BioGRID) [PMID 36244648]; RAI1 (BioGRID) [PMID 35271311]; RALBP1 (IntAct/BioGRID) [PMID 31980649]; RALY (BioGRID) [PMID 35271311]; RAN (HPRD) [PMID 17158748]; RARA (BioGRID) [PMID 15848144, 35831314]; RBBP4 (BioGRID) [PMID 35271311]; RBBP5 (BioGRID) [PMID 35271311]; RBBP6 (BioGRID) [PMID 35271311]; RBL1 (BioGRID) [PMID 12549820]; RBL2 (BioGRID) [PMID 12549820]; RBM10 (BioGRID) [PMID 35271311]; RBM14 (BioGRID) [PMID 22939629]; RBM15 (BioGRID) [PMID 35271311]; RBM22 (BioGRID) [PMID 35271311]; RBM25 (BioGRID) [PMID 24981860, 26344197]; RBM28 (BioGRID) [PMID 26344197]; RBM39 (BioGRID) [PMID 22939629, 28302793].
TOP1 interacts with RBM4B (BioGRID) [PMID 35271311]; RBM6 (BioGRID) [PMID 35271311]; RBM8A (BioGRID) [PMID 35271311]; RBMX (BioGRID) [PMID 35271311]; RBPJ (BioGRID) [PMID 36129980]; RC3H1 (BioGRID) [PMID 30209976]; RCC1 (HPRD) [PMID 17158748]; RCL1 (BioGRID) [PMID 24981860]; RCVRN (BioGRID) [PMID 12549820]; RECQL5 (BioGRID) [PMID 32900933]; RFC1 (BioGRID) [PMID 35271311, 35831314]; RFC4 (BioGRID) [PMID 35271311]; RFC5 (BioGRID) [PMID 35271311]; RHOBTB2 (BioGRID) [PMID 31871319]; RND2 (BioGRID) [PMID 31871319]; RNF181 (BioGRID) [PMID 29511261]; RNF2 (DIP/BioGRID) [PMID 24457600, 27339988]; RNF4 (BioGRID) [PMID 29180619, 33188014]; RNPS1 (BioGRID) [PMID 35271311]; RPA1 (BioGRID/HPRD) [PMID 11254741, 35831314]; RPA2 (BioGRID) [PMID 35831314]; RPA3 (BioGRID) [PMID 35831314]; RPL23A (BioGRID) [PMID 24981860]; RPL31 (BioGRID) [PMID 34079125]; RPN2 (BioGRID) [PMID 36168628].
TOP1 interacts with RPRD1B (BioGRID) [PMID 35271311]; RPRD2 (BioGRID) [PMID 35271311]; RPS14 (BioGRID) [PMID 22939629]; RPS19 (BioGRID) [PMID 24981860]; RPS26 (BioGRID) [PMID 35271311]; RPS6 (BioGRID) [PMID 34079125]; RPSA (BioGRID) [PMID 24981860]; RRP1B (IntAct/BioGRID) [PMID 19710015]; RSF1 (BioGRID) [PMID 35271311]; S100A9 (BioGRID) [PMID 22939629]; SAFB (BioGRID) [PMID 35271311]; SAFB2 (BioGRID) [PMID 35271311]; SAP18 (BioGRID) [PMID 35271311]; SART1 (BioGRID) [PMID 24981860, 35271311]; SCAF1 (BioGRID) [PMID 35271311]; SCAF11 (BioGRID) [PMID 35271311]; SCAF4 (BioGRID) [PMID 35271311]; SCARNA22 (BioGRID) [PMID 22751105]; SEM1 (BioGRID) [PMID 24515614]; SENP5 (DIP) [PMID 27339988]; SETD2 (BioGRID) [PMID 35271311]; SF3B1 (IntAct/BioGRID/HPRD) [PMID 12549820, 15848144]; SF3B3 (BioGRID/HPRD) [PMID 15848144]; SF3B6 (BioGRID) [PMID 22939629]; SFPQ (BIND/IntAct/BioGRID/HPRD) [PMID 9756848, 15848144, 24981860, 35271311, 35831314].
TOP1 interacts with SIRT7 (BioGRID) [PMID 22586326]; SKIC8 (BioGRID) [PMID 35271311]; SLC25A3 (IntAct/BioGRID) [PMID 30021884]; SLTM (BioGRID) [PMID 35271311]; SMAD2 (IntAct) [PMID 20195357]; SMARCA1 (BioGRID) [PMID 35271311]; SMARCA4 (BioGRID) [PMID 35271311]; SMARCA5 (BioGRID) [PMID 35271311]; SMARCB1 (BioGRID) [PMID 35271311]; SMARCC1 (BioGRID) [PMID 35271311]; SMARCC2 (BioGRID) [PMID 35271311]; SNCA (BioGRID) [PMID 36634849]; SNRNP200 (IntAct/BioGRID/HPRD) [PMID 15848144, 35271311]; SNRNP40 (BioGRID) [PMID 35271311]; SNRNP70 (BioGRID) [PMID 12549820, 29802200, 35271311]; SNRPA (BioGRID) [PMID 35271311]; SNRPA1 (IntAct/BioGRID/HPRD) [PMID 15848144]; SNRPC (BioGRID) [PMID 35271311]; SNRPD1 (BioGRID) [PMID 22939629, 35271311]; SNRPD2 (BioGRID) [PMID 35271311]; SNRPF (BioGRID) [PMID 35271311]; SNRPG (BioGRID) [PMID 28514442]; SNRPGP15 (IntAct) [PMID 28514442]; SNU13 (BioGRID) [PMID 35271311]; SNW1 (BioGRID) [PMID 12549820, 35271311].
TOP1 interacts with SON (BioGRID) [PMID 35271311]; SOX15 (IntAct/BioGRID) [PMID 35140242]; SOX2 (IntAct/BioGRID) [PMID 35140242]; SP100 (IntAct/BioGRID) [PMID 24981860]; SPTY2D1 (BioGRID) [PMID 35271311]; SRCAP (BioGRID) [PMID 35271311]; SRPK1 (IntAct/BioGRID) [PMID 32707033, 35271311]; SRPK2 (IntAct/BioGRID) [PMID 26167880, 32707033]; SRRM1 (BioGRID) [PMID 35271311]; SRRM2 (BioGRID) [PMID 35271311]; SRRT (BioGRID) [PMID 35271311]; SRSF1 (IntAct/BioGRID/HPRD) [PMID 9611241, 12270705, 15848144, 19116412, 20805487]; SRSF11 (BioGRID/HPRD) [PMID 9756848, 22939629]; SRSF9 (BioGRID) [PMID 35271311]; SSRP1 (BioGRID) [PMID 35271311]; STAU1 (BioGRID) [PMID 30948266, 35271311, 36232890]; STUB1 (BioGRID) [PMID 35831314]; SUB1 (BioGRID) [PMID 35831314]; SUMO1 (HPRD) [PMID 10759568, 11709553]; SUPT16H (BioGRID) [PMID 22939629, 26344197, 35271311]; SUPT4H1 (BioGRID) [PMID 35271311]; SUPT5H (BioGRID) [PMID 35271311]; SUPT6H (BioGRID) [PMID 35271311]; SUZ12 (BioGRID) [PMID 35271311]; SYMPK (BioGRID) [PMID 12549820, 35271311].
TOP1 interacts with SYNCRIP (BioGRID) [PMID 35271311]; TAF15 (BioGRID) [PMID 35271311]; TAF2 (BioGRID) [PMID 24981860]; TAL1 (BioGRID) [PMID 16407974]; TARBP2 (BioGRID) [PMID 12549820]; TARDBP (BioGRID) [PMID 20020773, 35271311]; TASOR (BioGRID) [PMID 35271311]; TAX1BP1 (BioGRID) [PMID 33545068]; TBK1 (BioGRID) [PMID 37506885]; TBL2 (BioGRID) [PMID 26239904]; TCERG1 (BioGRID) [PMID 35271311]; TCF20 (BioGRID) [PMID 35271311]; TCOF1 (IntAct/BioGRID/HPRD) [PMID 15848144]; TDP1 (HPRD) [PMID 12618186]; TERF2 (BioGRID) [PMID 35271311]; TERF2IP (BioGRID) [PMID 35271311]; THOC1 (BioGRID) [PMID 35271311]; THOC5 (BioGRID) [PMID 35271311]; THOC7 (BioGRID) [PMID 35271311]; THRAP3 (BioGRID) [PMID 35271311]; TIAM1 (IntAct) [PMID 35914814]; TIPARP (BioGRID) [PMID 35439318]; TMEM14B (BioGRID) [PMID 33961781]; TOP1MT (BIND/BioGRID) [PMID 14594810, 35271311]; TOP2A (IntAct/BioGRID/HPRD) [PMID 15848144, 26344197, 35271311, 35831314].
TOP1 interacts with TOP2B (BioGRID) [PMID 26344197, 35271311]; TOPBP1 (IntAct) [PMID 17006541]; TOPORS (BioGRID/HPRD) [PMID 10352183, 17976381, 20805487]; TOX4 (BioGRID) [PMID 35271311]; TP53 (BioGRID/HPRD) [PMID 10468612, 11805286, 18697815, 32807901]; TP53BP1 (IntAct) [PMID 29656893]; TPR (IntAct/BioGRID) [PMID 22939629, 30021884]; TPT1 (BioGRID) [PMID 28846114]; TRA2A (BioGRID) [PMID 35271311]; TRA2B (BioGRID) [PMID 35271311]; TRAF3 (IntAct) [PMID 34591642]; TRAIP (BioGRID) [PMID 27462463]; TRIM24 (BioGRID) [PMID 35271311]; TRIM25 (BioGRID) [PMID 29117863]; TRIM26 (IntAct/BioGRID) [PMID 26496610]; TRIM28 (BioGRID) [PMID 29955894]; TRIM31 (BioGRID) [PMID 34650049]; TRIM32 (BioGRID) [PMID 12549820]; TRIM67 (BioGRID) [PMID 36215168]; TSPYL5 (IntAct/BioGRID) [PMID 24981860]; TSR1 (BioGRID) [PMID 35271311]; TUBD1 (BioGRID) [PMID 12549820]; TXN (IntAct) [PMID 34237247]; TXNL4A (BioGRID) [PMID 35271311]; U2AF2 (BioGRID) [PMID 12549820].
TOP1 interacts with UBE2I (BioGRID/HPRD) [PMID 10759568, 23601649]; UBE2O (BioGRID) [PMID 36273042]; UBE3C (BioGRID) [PMID 30503554]; UBR5 (BioGRID) [PMID 31365120]; UCHL3 (BioGRID) [PMID 30559450]; UFL1 (BioGRID) [PMID 32807901]; USP14 (BioGRID) [PMID 30425250]; USP39 (BioGRID) [PMID 35271311]; UTP20 (BioGRID) [PMID 22939629]; VCAM1 (IntAct/BioGRID) [PMID 19738201, 22623428]; VCP (BioGRID) [PMID 23383273]; VDAC1 (IntAct/BioGRID) [PMID 29128334]; VIRMA (BioGRID) [PMID 29507755, 35271311]; WAS (IntAct) [PMID 29248492]; WDR33 (BioGRID) [PMID 35271311]; WDR76 (BioGRID) [PMID 31353912]; WDR77 (HPRD) [PMID 17158748]; WDR82 (BioGRID) [PMID 24981860, 35271311]; WTAP (BioGRID) [PMID 35271311]; WWP2 (BioGRID) [PMID 31048545]; XAB2 (BioGRID) [PMID 35271311]; XPC (IntAct) [PMID 34591642]; XRCC1 (BioGRID) [PMID 35271311]; XRCC5 (IntAct/BioGRID/HPRD) [PMID 12519782, 15640154, 17158748, 21679440, 28415827, 35271311 and 1 more]; XRCC6 (BioGRID/HPRD) [PMID 12519782, 15640154, 17158748, 28415827, 30585729, 35271311 and 1 more].
TOP1 interacts with YLPM1 (BioGRID) [PMID 35271311]; YTHDC1 (BioGRID) [PMID 35271311]; YY1 (BioGRID) [PMID 24981860]; ZBTB2 (BioGRID) [PMID 33301849]; ZC3H11A (BioGRID) [PMID 35271311]; ZC3H14 (BioGRID) [PMID 35271311]; ZC3H18 (BioGRID) [PMID 29298432, 35271311]; ZC3H4 (BioGRID) [PMID 35271311]; ZCCHC8 (BioGRID) [PMID 35271311]; ZDHHC5 (IntAct) [PMID 31402609]; ZFR (BioGRID) [PMID 35271311]; ZMAT2 (BioGRID) [PMID 35271311]; ZMYND8 (BioGRID) [PMID 35271311]; ZNF263 (BioGRID) [PMID 32051553]; ZNF326 (BioGRID) [PMID 35271311]; ZNF330 (BioGRID) [PMID 34079125]; ZNF638 (BioGRID) [PMID 35271311]; ZNF655 (DIP) [PMID 27339988]; ZRANB1 (BioGRID) [PMID 35944360]; ZRANB2 (IntAct/BioGRID) [PMID 26186194, 28514442].
TOP1 is in a complex with ACTA2 (CORUM) [PMID 12777385]; ACTG2 (CORUM) [PMID 12777385]; BRIX1 (CORUM) [PMID 12777385]; CCNA2 (CORUM) [PMID 12006500]; CCNB1 (CORUM) [PMID 12006500]; CDK1 (CORUM) [PMID 12006500]; CDK2 (CORUM) [PMID 12006500]; DDX21 (CORUM) [PMID 12777385]; DHX9 (CORUM) [PMID 12777385]; EBNA1BP2 (CORUM) [PMID 12777385]; EEF1A1 (CORUM) [PMID 12777385]; EEF2 (CORUM) [PMID 12777385]; FBL (CORUM) [PMID 12777385]; GNL3 (CORUM) [PMID 12777385]; GTF3C1 (CORUM) [PMID 9660958]; GTF3C2 (CORUM) [PMID 9660958]; GTF3C3 (CORUM) [PMID 9660958]; GTF3C4 (CORUM) [PMID 9660958]; GTF3C5 (CORUM) [PMID 9660958]; H1-10 (CORUM) [PMID 12777385]; H1-3 (CORUM) [PMID 12777385]; H2BC14 (CORUM) [PMID 12777385]; HNRNPA1 (CORUM) [PMID 12777385]; HNRNPM (CORUM) [PMID 12777385]; HNRNPU (CORUM) [PMID 12777385].
TOP1 is in a complex with IGF2BP1 (CORUM) [PMID 12777385]; ILF2 (CORUM) [PMID 12777385]; ILF3 (CORUM) [PMID 12777385]; LIG1 (CORUM) [PMID 12006500]; LUC7L2 (CORUM) [PMID 12777385]; LYAR (CORUM) [PMID 12777385]; MYBBP1A (CORUM) [PMID 12777385]; NAP1L1 (CORUM) [PMID 12777385]; NCL (CORUM) [PMID 12777385]; NOLC1 (CORUM) [PMID 12777385]; NONO (CORUM) [PMID 9756848]; NOP56 (CORUM) [PMID 12777385]; NOP58 (CORUM) [PMID 12777385]; NPM1 (CORUM) [PMID 12777385]; PARP1 (CORUM) [PMID 12006500]; PCNA (CORUM) [PMID 9114436, 9279361, 11968016]; POLA1 (CORUM) [PMID 9114436, 9279361, 11968016, 12006500]; POLA2 (CORUM) [PMID 9114436, 9279361, 11968016]; POLD1 (CORUM) [PMID 9114436, 9279361, 11968016, 12006500]; POLD2 (CORUM) [PMID 9114436, 9279361, 11968016]; POLD3 (CORUM) [PMID 9114436, 9279361, 11968016]; POLD4 (CORUM) [PMID 9114436, 9279361, 11968016]; POLE (CORUM) [PMID 9114436, 11968016, 12006500]; POLE2 (CORUM) [PMID 9114436, 11968016]; POLE3 (CORUM) [PMID 9114436, 11968016].
TOP1 is in a complex with POLE4 (CORUM) [PMID 9114436, 11968016]; PRIM1 (CORUM) [PMID 9114436, 9279361, 11968016]; PRIM2 (CORUM) [PMID 9114436, 9279361, 11968016]; PWP1 (CORUM) [PMID 12777385]; RBM28 (CORUM) [PMID 12777385]; RFC1 (CORUM) [PMID 9114436, 9279361, 11968016, 12006500]; RFC2 (CORUM) [PMID 12006500]; RPA1 (CORUM) [PMID 9114436, 9279361, 11968016, 12006500]; RPA2 (CORUM) [PMID 12006500]; RPA3 (CORUM) [PMID 12006500]; RPL10 (CORUM) [PMID 12777385]; RPL10A (CORUM) [PMID 12777385]; RPL11 (CORUM) [PMID 12777385]; RPL12 (CORUM) [PMID 12777385]; RPL13 (CORUM) [PMID 12777385]; RPL13A (CORUM) [PMID 12777385]; RPL14 (CORUM) [PMID 12777385]; RPL15 (CORUM) [PMID 12777385]; RPL17 (CORUM) [PMID 12777385]; RPL18 (CORUM) [PMID 12777385]; RPL18A (CORUM) [PMID 12777385]; RPL19 (CORUM) [PMID 12777385]; RPL21 (CORUM) [PMID 12777385]; RPL22 (CORUM) [PMID 12777385]; RPL23 (CORUM) [PMID 12777385].
TOP1 is in a complex with RPL23A (CORUM) [PMID 12777385]; RPL24 (CORUM) [PMID 12777385]; RPL26 (CORUM) [PMID 12777385]; RPL27 (CORUM) [PMID 12777385]; RPL27A (CORUM) [PMID 12777385]; RPL28 (CORUM) [PMID 12777385]; RPL29 (CORUM) [PMID 12777385]; RPL3 (CORUM) [PMID 12777385]; RPL30 (CORUM) [PMID 12777385]; RPL31 (CORUM) [PMID 12777385]; RPL32 (CORUM) [PMID 12777385]; RPL35 (CORUM) [PMID 12777385]; RPL35A (CORUM) [PMID 12777385]; RPL36 (CORUM) [PMID 12777385]; RPL36A (CORUM) [PMID 12777385]; RPL37A (CORUM) [PMID 12777385]; RPL39 (CORUM) [PMID 12777385]; RPL4 (CORUM) [PMID 12777385]; RPL5 (CORUM) [PMID 12777385]; RPL6 (CORUM) [PMID 12777385]; RPL7 (CORUM) [PMID 12777385]; RPL7A (CORUM) [PMID 12777385]; RPL8 (CORUM) [PMID 12777385]; RPL9 (CORUM) [PMID 12777385]; RPL9P7 (CORUM) [PMID 12777385].
TOP1 is in a complex with RPL9P8 (CORUM) [PMID 12777385]; RPLP0 (CORUM) [PMID 12777385]; RPLP1 (CORUM) [PMID 12777385]; RPLP2 (CORUM) [PMID 12777385]; RPS11 (CORUM) [PMID 12777385]; RPS12 (CORUM) [PMID 12777385]; RPS13 (CORUM) [PMID 12777385]; RPS14 (CORUM) [PMID 12777385]; RPS15 (CORUM) [PMID 12777385]; RPS15A (CORUM) [PMID 12777385]; RPS16 (CORUM) [PMID 12777385]; RPS17 (CORUM) [PMID 12777385]; RPS18 (CORUM) [PMID 12777385]; RPS2 (CORUM) [PMID 12777385]; RPS23 (CORUM) [PMID 12777385]; RPS24 (CORUM) [PMID 12777385]; RPS29 (CORUM) [PMID 12777385]; RPS3A (CORUM) [PMID 12777385]; RPS6 (CORUM) [PMID 12777385]; RPS7 (CORUM) [PMID 12777385]; RPS8 (CORUM) [PMID 12777385]; RPS9 (CORUM) [PMID 12777385]; RSL1D1 (CORUM) [PMID 12777385]; SCYL2 (CORUM) [PMID 12777385]; SFPQ (CORUM) [PMID 9756848].
TOP1 is in a complex with SLC25A5 (CORUM) [PMID 12777385]; SNU13 (CORUM) [PMID 12777385]; SRP14 (CORUM) [PMID 12777385]; SRPK1 (CORUM) [PMID 12777385]; SUB1 (CORUM) [PMID 9660958]; TCOF1 (CORUM) [PMID 12777385]; TOP2A (CORUM) [PMID 9114436, 9279361, 11968016]; TUBA1A (CORUM) [PMID 12777385]; TUBB1 (CORUM) [PMID 12777385]; TUFM (CORUM) [PMID 12777385]; U2AF1 (CORUM) [PMID 12777385]; U2AF2 (CORUM) [PMID 12777385]; YBX1 (CORUM) [PMID 12777385].